Organism: Danio rerio
Source: Gene Ontology annotations
Aspect: biological process
Evidence codes: IEA electronic annotation

Genes annotated directly (2):
- nt5c2b (5'-nucleotidase, cytosolic IIb): involved in, IEA
- nt5c2a (5'-nucleotidase, cytosolic IIa): involved in, IEA

Further genes annotated to more specific terms (23):
- ak3 (adenylate kinase 3)
- adss1 (adenylosuccinate synthase 1)
- gmps (guanosine monophosphate synthase)
- ampd3a (adenosine monophosphate deaminase 3a)
- adsl (adenylosuccinate lyase)
- dck (deoxycytidine kinase)
- pfas (phosphoribosylformylglycinamidine synthase)
- paics (phosphoribosylaminoimidazole carboxylase, phosphoribosylaminoimidazole succinocarboxamide synthetase)
- adss2l (adenylosuccinate synthase 2, like)
- ampd2a (adenosine monophosphate deaminase 2a)
- tk2 (thymidine kinase 2)
- ak2 (adenylate kinase 2)
- adss2 (adenylosuccinate synthase 2)
- guk1a (guanylate kinase 1a)
- impdh1a (inosine monophosphate dehydrogenase 1a)
- prtfdc1a (phosphoribosyl transferase domain containing 1a)
- ada (adenosine deaminase)
- dguok (deoxyguanosine kinase)
- si:dkey-261j15.2 (si:dkey-261j15.2)
- ak1 (adenylate kinase 1)
- impdh1b (inosine monophosphate dehydrogenase 1b)
- impdh2 (inosine monophosphate dehydrogenase 2)
- ampd2b (adenosine monophosphate deaminase 2b)

GO term: purine nucleoside monophosphate metabolic process
The chemical reactions and pathways involving purine nucleoside monophosphate, a compound consisting of a purine base linked to a ribose or deoxyribose sugar esterified with phosphate on the sugar.
Identifier: GO:0009126
Synonyms: purine nucleoside monophosphate metabolism
Parent terms: is a nucleoside monophosphate metabolic process
Child terms with annotated genes: purine nucleoside monophosphate biosynthetic process (19); purine ribonucleoside monophosphate metabolic process (21); purine deoxyribonucleoside monophosphate metabolic process (3)
